Set: MP:0010975 abnormal lung lobe morphology
Species: Mus musculus
Database: Enrichr library MGI Mammalian Phenotype 2017
Set type: genes associated with a phenotype

Genes (10):
Celsr1, Ift74, Kif7, Fendrr, Fstl1, Ptk7, Vangl2, Scrib, Dync2h1, Dnah11
